Organism: Sus scrofa
Source: Gene Ontology annotations
Aspect: molecular function
Evidence codes: IBA biological aspect of ancestor; IEA electronic annotation

Genes annotated directly (4):
- ENPP2: enables, IBA
- ENPP3: enables, IEA
- FAN1 (FANCD2 and FANCI associated nuclease 1): enables, IEA
- ENPP1: enables, IEA; IBA

GO term: phosphodiesterase I activity
Catalysis of the sequential hydrolytic removal of 5'-nucleotides from the 3'-hydroxy termini of 3'-hydroxy-terminated oligonucleotides.
Identifier: GO:0004528
Parent terms: is a exonuclease activity; is a phosphoric diester hydrolase activity
